respiratory system connective tissue
Mus musculus, Alliance of Genome Resources curated wild-type expression

Identifier: EMAPA:35977
Parent terms: is a connective tissue; part of respiratory system
Child terms with annotated genes: respiratory system cartilage (159); arytenoid cartilage (13); cricoid cartilage (46); thyroid cartilage (92); bronchus connective tissue (9); larynx connective tissue (39); lung connective tissue (14); trachea connective tissue (44)
Aspect: anatomical structure

Genes expressed here (1):
- Retnla (resistin like alpha): (TS26, RNA in situ) PMID:15117738

Further genes annotated to more specific terms (181):
Sorbs2 Irf6 Rps6ka6 Gdf6 Sstr1 Cmklr1 Cit Gprc5a Edil3 Fbn2 Ndrg2 Foxj1 Erg Hmga1 Sox9 Ptch1 Rarg Sema6a Ltbp2 P4ha3 Efemp2 Slc9a6 Zfp536 Acvrl1 Abtb2
Gsk3b Rflna Crispld1 Gsc Mia Smoc1 Pkd1 Col2a1 Lamb1 Pax9 Ssr1 Timp2 Sox4 Col9a1 Pla2g4a Bmpr1b Flnb Tgfbr1 Lmbr1l B3galt2 Fry Zc3h18 Cds1 Grb2 Chad
Atf7ip Chrdl1 Fzd9 Axl Fzd8 Sox8 Mtmr2 Muc5ac Rcn2 Chst3 Ltbp3 Stk32b Il16 Sfi1 Cyp26b1 Adamts19 Scgb1a1 Nog Pbx1 Ppm1f Irx2 Cx3cl1 Tcf21 Ccn2 Jak2
Cytl1 P3h1 Slc40a1 Hook2 Slc35e3 Gale Tmem254 Trpv4 Fn1 Mir140 Fasn Irx1 Podn Pdgfra Lats2 Ceacam1 Adgrg6 Dnm3os Slc26a7 Tuft1 Cacng4 Tgfa Mmp16 H2-T22 Lsr
Fbn1 Eln Ppm1g Adgrb2 Sema6c Matn4 Runx1 Anxa5 Pdlim1 Fbln2 Sepsecs Haus4 Enpp2 Cep164 Aqp1 Plekha4 Atp1b1 Mrc2 Fgfrl1 Krt8 Osbpl3 Sparcl1 Mtmr1 Gabbr1 Scgb3a2
Dmp1 Cthrc1 Trps1 Grk5 Snai1 Papss2 Bcl9l Mapkapk2 Slc26a2 Mir470 Adgrg1 Tmem50b Adipor2 Wwp2 Celsr2 Mpped2 Sema3d Thsd4 Foxf1 Kank1 Lpar4 Adamts5 Col8a1 Maob Bmp5
Lamb3 Klf5 Stard3nl Ss18l2 Clca2 Acot6 Satb2 Fgfr2 Eme1 Hmga1b Tox Epas1 Mepe Scgb3a1 Matn1 Lifr Foxp2 Thsd7a Sptlc3 Ackr4 Clint1 Rab11fip4 Kdelr3 Fzd1 Des
Cspg4 Col27a1 Fkbp9 Ucma Tnfaip8 Anxa1
